G3BP2
Homo sapiens, Harmonizome dataset Pathway Commons Protein-Protein Interactions

GTPase activating protein (SH3 domain) binding protein 2.  (NCBI Entrez Gene Database, 9908)

Link: http://www.ncbi.nlm.nih.gov/gene/9908
Set type: interacting protein
Association: protein-protein associations from low-throughput or high-throughput protein-protein interaction data
Measurement: association by data aggregation

Genes (1574):
HNRNPAB, RAD18, NUP153, CWF19L1, RBM10, PHGDH, VSIG8, STBD1, RBM45, PSMD12, NUMA1, TAF15, ISG20L2, RPL38, HSD17B4, RAD50, SUB1, NME1, ACTR2, RPL3L, NUDT21, RPS12, CLTC, TIA1, RPL24,
CDKN2AIP, CWF19L2, GARS1, TUBB3, NAP1L1, HADHA, RBM42, MED1, RPS4X, ARFGEF2, ARHGEF6, RFC3, HMGB1, PWP1, RARS1, PATL1, MARK3, SUPT16H, RPL5, FARP1, HSPE1, RBM34, NOP9, FASN, TRMT6,
RPA3, NOB1, MGME1, DNAJC9, EEFSEC, HMGB2, CTNNA1, HSPA1B, ENAH, SMARCAL1, TMOD3, INTS1, RPS21, SHMT2, UBA5, ESF1, PNN, GATAD2A, TBL2, DCTN1, EEF2, DDX1, GSPT1, GTF2E1, ARHGAP21,
ARF4, METTL16, LARP4B, TOP1, RPL26, ACTA2, HBS1L, PAK4, MAP1S, MRPL15, DNM1L, EIF3D, MRPL18, YY1, RPL22, NOA1, PBRM1, PAXIP1, POLRMT, SAFB2, DDX17, CDSN, IK, HNRNPA3, SETX,
HNF4A, YWHAH, ATRX, DDB2, RPL35A, UPF1, EXOC3, EPRS1, CHAF1B, RPS3A, TXN, TECR, VPS35, SNRPF, DHX16, HEXIM2, CAPRIN1, CNP, STRBP, AFG2B, DHX9, POLDIP3, RPL10A, EXOC7, PRPF4,
PRKCI, SNRPD1, ATXN2L, APOBEC3C, FASTKD2, RPS29, MED4, RSL1D1, SUPV3L1, THOC6, NKTR, RFC5, EIF2S2, EIF4A1, POLG, CTSA, PDIA6, GAR1, RPL13A, SMARCB1, EDEM3, NOC4L, ELAVL1, RPL13, CHTOP,
HSPA13, SMC4, SCAF4, NUP210, THOC1, RO60, BCL2L2-PABPN1, SMN2, NUP88, VASP, DDX10, PUM3, CTSG, CCAR1, MYH10, G3BP1, RTCB, EIF4G2, DSP, TGM3, MVP, RPL27, ME2, PRRC2A, PKM,
ACTB, MSH2, BUB3, YWHAE, CCDC59, KCNAB2, ZC2HC1A, PURA, SF3B2, ZC3HAV1, RPL14, PRPF19, PKP3, BMI1, DTYMK, GTPBP4, MATR3, PFN1, SNRNP70, RPS23, DNAJC3, DAZAP1, SHROOM3, PICALM, SMURF2,
PPP2R1A, PRKAG1, MARCKSL1, ADNP, EIF2AK2, LRRC40, TUBA3C, RANBP2, EPS8L2, PTRH2, PFKFB3, DDX3Y, TAOK1, SNRPB2, MICU2, GTF3C3, MRPL9, TRIM56, SDF4, TUBA4A, KRT6C, UBAP2, NME4, HNRNPK, HNRNPF,
KIFC1, PSMC5, LAD1, H2BC17, RAD21, MRE11, TWF1, NFKB1, TDRD5, TUBB4B, ACTG2, CCT2, METTL1, CDC23, USP48, RPP30, CHEK1, MRPS12, BTAF1, XRCC6, KRT2, MRPS35, FUS, RPS28, PKN2,
WBP2, HSCB, PACS1, TAB1, LDHB, COPS6, SF3B3, FUBP3, PECR, SMARCE1, SERPINH1, RPL18A, SRSF9, HNRNPH2, IMP3, IVNS1ABP, PRKDC, CCDC86, PEG3, SDF2L1, SNRPD2, PARVB, TMPO, ARF5, LARP1,
KEAP1, ASCC3, FLG2, AP3B1, ANKRD30B, RTCA, METTL13, DHX30, HELLS, DDOST, LUZP2, POLD3, BMS1, ZCCHC3, CSNK2B, PCMT1, CKAP4, LDLRAP1, NSRP1, H3-3A, BZW1, STK24, NOP2, RPL27A, TRA2A,
SEPTIN2, SRRM2, AP2M1, POP4, SMC2, CSNK1A1L, BUB1, GLYR1, DDX28, FMR1, RBMXL2, RPL8, LANCL1, RPL7A, NOP16, NOP58, DDX47, AQR, DOK7, YTHDF2, TERF2, MRPS18C, MCRIP2, TSLIG3A, RPS19,
RBM12, POP1, BUB1B, SRPK2, ILF2, RBM26, U2AF1, STAG1, VRK1, ERH, MCCC2, UTP3, SUGT1, HSPA4L, RNF126, TIAL1, FERMT1, IGF2BP1, POLR2E, GULP1, EP400, PIP4K2A, SNRPD3, SRPRA, NOP14,
TOR1A, CMYA5, SEPTIN7, DGAT2L7P, ADD1, KRT76, EXOC1, PRDX2, PKP1, LSM6, TRIP12, UHRF1, RNMT, HSP90B1, PSMC1, ABT1, H2AC21, HS2ST1, RPL17, IRGQ, DNAJC10, BYSL, PDLIM7, ARRB1, BCL7C,
CPSF4, ANXA2, LUC7L3, ARHGEF2, SRPK1, PPIA, NOM1, RBM4B, QARS, MARK2, CSK, GFAP, SUPT4H1, RBBP4, MAP4, CDK2, NUSAP1, ITGB2, NXF1, KHDRBS1, RPL19, SHOC2, RNF2, GABARAP, KRT24,
PCBP2, EXOSC5, RPS15A, H1-3, KRT80, KRT71, TUBB4A, ATG7, DIS3L2, JUP, RUVBL1, XRCC5, FN1, RPS2, FXR1, PSMD13, DSG1, LRWD1, PTBP3, NOLC1, METTL17, TBL1XR1, IPO5, EPB41L2, MRPS26,
RCN2, HNRNPL, SLC27A2, NEDD8, UBE2Q1, NUDT16, CSNK2A1, ATP5F1B, AHNAK, SMC1A, MDH2, MIF, WIZ, ARHGEF1, SEC23A, RPS11, TJP2, HNRNPH3, KRT9, H2BC1, LDHA, PFKM, DDX55, RFC1, SCAF11,
PHB2, CPNE1, NFATC2IP, PSMD3, WDR33, TMEM109, CMAS, HARS1, RXRB, UIMC1, MKI67, HSD17B8, RPL28, YWHAQ, DDX46, DKC1, MYO6, GNB2, MRM1, TMEM160, USP10, POLR2C, RFC2, CSDE1, TFB2M,
BRI3BP, ACTL6A, CLTB, KIFBP, EIF3E, PLK1, KIF2C, EIF3C, EMG1, HDAC1, HSPD1, CDK1, RPS16, DRG1, CTTN, LIG3, TMEM214, TJP1, KPNA2, ORC3, AFG2A, ZC3H11A, TSN, NAT10, EXOSC4,
PTCD1, UBTF, GEMIN5, TRAP1, RPS4Y2, CALR, WDR6, KTI12, MRPS11, LUC7L2, TSR1, MRPL11, S100A10, HLTF, USP39, CA9, RPS17, ATAD3A, LIN7C, PYCR3, DEPDC7, HSPA12A, TF, RPS15, MIDEAS,
CELF1, RPL36, DLST, TUBB2A, XRCC1, KRT78, SNRPE, RBMS1, PTCD3, ISY1, MRPS14, EIF4E, TIMM13, U2AF2, RPS14, NPLOC4, YTHDC2, NME2, LEO1, RBM4, LIN7A, TOP2A, RPL4, ARID1A, PPM1A,
SYNCRIP, MAP2K3, MRPL48, CAPZB, ABCF1, DDX19B, MYO15B, WDR62, RPS26, NUDT1, RPL15, MRPS34, SYNE1, RBM14, MYO1C, SF3B4, PDCD6, EIF2AK4, CHTF18, SSR4, EIF4H, CCDC124, RPUSD2, SNRPB, GNB4,
LSM1, CRYZ, MAPK1, DHRS2, MRPS28, PTBP1, WDR26, RBM22, DCXR, HMGB3, RAVER1, TXNDC5, ATP5F1D, POLR1C, MSI2, DGKZ, UBAP2L, CDK7, NUP62, ETF1, VARS2, UBA52, USP7, TMEM43, SMU1,
PSMD2, BLM, DYNC1H1, RRS1, RPS18, TOE1, CPSF7, RPL30, RPS6KB2, ASPH, MYH9, CSTF3, ACLY, CDC73, SERBP1, CAVIN3, CHD3, CDK12, AP2B1, RBM3, CAMK2G, ACTR3, NOC2L, PSMD1, POLE,
NCAPG, POLR3F, CHD8, CDK9, WDR18, HNRNPA1L2, PABPC4, FEN1, SEC31B, MPP2, MTHFD1, RIOK1, EFTUD2, GVINP1, GSDME, RBM27, ADD3, RUVBL2, SMARCC1, FLNA, MLKL, LUC7L, CLP1, SPIN1, RALY,
SRSF6, HPSE, SREK1, PUS7L, CENPV, RPL10L, RPL18, H1-1, DDX39B, FXR2, ARCN1, STRAP, RPL32, DBR1, RING1, TOP2B, HLA-A, UCHL5, HARS2, SUPT5H, FAR1, SF1, NOP56, TARDBP, UNC80,
THBS1, TGM1, DOCK1, TRIM29, PFKP, SUMF2, RPS5, CSNK1A1, SFPQ, DDX6, CAD, EHD4, SRSF1, CPSF3, SSBP1, CASC3, KRT13, GOLGA2, LRRC59, SRSF2, MSH3, RPLP1, ATG3, UTP23, AKAP8,
UBC, SRRM1, PYGL, PRPF3, GTF2E2, SLC25A5, SMARCC2, LSM14B, PDCD6IP, CIRBP, TRIM28, POP5, FIP1L1, ALKBH7, YWHAZ, POLR1A, RBBP5, EHD1, NSF, RPL36A, NCAPD3, AGL, OLA1, CNBP, TCOF1,
NOP53, MCM5, MAZ, C19orf53, ASCC2, ZNF787, ZNF326, HNRNPA2B1, LARP4, CMSS1, PRPF31, ATG4B, SPATS2L, ERI1, RPLP2, HNRNPLL, LMNA, EIF2S3, TRPV4, DDX41, MRPL16, NAA38, BAZ1A, PAIP2, PRDX6,
EIF3I, APBB1IP, FAU, POLG2, ARG1, RPL3, TAF12, DOCK2, TTBK2, HNRNPR, KRT85, SEPTIN9, POLR3B, SCYL2, GRB7, HEXIM1, MAD1L1, CDC42, MYH14, EIF3B, LARP1B, AGBL1, SQSTM1, LSM14A, ARR3,
HSP90AA1, HNRNPH1, API5, PSMC6, CDK2AP1, RPL31, FLNB, EIF1B, RPF2, H1-2, NPM1, ARAP1, TRIP13, KRT82, PPIL4, GAPDH, ING4, CAMK2D, RPS9, CDK13, COPS5, KRT1, MPG, INTS13, THRAP3,
CHD1L, RAMAC, POLR2I, RCBTB1, SMARCD1, GPC6, GRSF1, SAG, SERPINB3, GUF1, CCDC88C, ACAT1, GNL3, ZC3H4, GSTP1, MNDA, HNRNPA1, PHB1, BUD23, AGO1, SF3A1, CHCHD1, THOC2, DECR1, AP2A1,
YWHAG, MTA2, SUZ12, ANKFY1, RPS27, PRP4K, RPL37A, RPN2, MYL6, RPTN, PNKP, RPL35, NMT1, EPPK1, SART1, MRPS17, RNASEH1, LARP7, H3C2, TNRC6B, PGD, CKAP5, TUFM, RRP1, ALKBH5,
DEK, ESRP2, SRP72, ZCCHC8, LGALS3BP, ACOT9, SLX9, FYTTD1, PRPF38B, RPSA, DDX21, PRPF40A, EXOSC3, MBD3, SRP68, TLN1, NUDC, SNW1, SMARCAD1, ARRB2, PPIG, SF3B1, QKI, MPO, DNAJA1,
RFC4, NR2C2, MOV10, POLD1, SNRNP40, H2BC13, KRT10, SRSF4, H2AC4, EXOSC6, DPY30, AZGP1, RPL23A, AIMP1, ARSB, EXOSC10, RMP64, UBE2M, DIDO1, XRN2, CHD7, TRMT61A, KRT6A, MRPS2, TBC1D2B,
EBNA1BP2, MDN1, NARS1, LSM7, DYNC1LI2, EIF3M, RIF1, PPP1CC, ITGA4, KRT6B, ONECUT1, MDM2, RAE1, LSM2, LSM12, KYAT3, MRPS15, SRP19, DDX27, DCD, DDX19A, SRSF5, TOX4, DDX50, RPA1,
SLC25A3, CHD4, TUBA3E, PPP3CB, KRT3, EVL, GSN, EIF3L, SRSF3, EIF2S1, DDX18, SPTAN1, TAF9, H1-5, FARS2, PCBP3, CPT1A, DIS3, KARS1, CSTA, EIF3F, NOC3L, H2BC21, VCP, TUBA1C,
DDX24, NCBP1, SRP9, SDC3, SRSF7, DDX54, IQGAP1, SYMPK, SSB, GTPBP10, PABPN1, BRD8, TRIM21, KRT35, AAK1, SDF2, TUBA8, PABPC1, CNOT1, KRT33B, CLPB, EEF1E1, CUL3, LSM4, EEF1B2,
PRPF6, SRSF11, TUT4, POTEKP, POLB, PDF, HNRNPC, SEC24C, RPN1, CDC16, MRPS31, ROCK2, ALYREF, EXOC5, XPA, PCBP1, GPI, BZW2, MARS1, PSIP1, LRRC15, LIN28B, KIF11, ATG16L1, PLEC,
CRYBG1, HSPA8, SPINDOC, POLD2, MRPS27, RCC1, MPHOSPH10, SGPL1, EPB41L5, SRRT, H1-10, PES1, HSPA4, PEBP1, DHX38, AURKA, TRUB1, PEG10, CCT6A, STAU1, DDX42, NR2F6, MARCKS, SNRPA1, IFI16,
PIK3R4, STK38, GTF3C4, CSE1L, IPO9, TFAM, PPM1B, RPLP0, IARS1, TUBB, SNUPN, FGFBP1, SNRPC, CTCF, PAICS, ARPC5L, HP1BP3, UPF2, PLOD3, NSUN4, COPA, POLR3E, HACD3, POLR2B, KRT16,
LLGL2, RPL7, YBX3, P4HB, COLGALT1, RECQL, RPS13, GEMIN4, MTREX, PPP2R1B, TSLIG2, DNAJC13, MRPL22, AAMP, COPB1, EXOC2, HDAC2, CUL1, TUBG1, DDB1, S100A9, WDR36, BRIX1, GTF3C1, PDIA3,
SMC3, DARS1, AUH, ASF1B, SMCHD1, VPS33B, CCT3, TRMT2A, POLR1B, CPSF1, SLTM, CPNE3, ACTR1A, ETV6, RBM19, HDLBP, TDP1, PFN2, RNASE3, DUT, LRPPRC, SNU13, TFRC, SDHA, RBBP7,
HSPA9, HNRNPDL, ANLN, DIAPH3, DPF2, RPS4Y1, EFEMP1, PRDX3, COPRS, UBB, NELFCD, NIBAN2, RPA2, GNL2, TCP1, PGAM5, APEX1, PHF5A, KDM1A, PHF3, ESYT2, LYZ, CKB, YBX1, CLIC1,
MORF4L2, EPB41, RTRAF, GTF2I, MTHFD1L, MYBBP1A, CHUK, DSG4, SRP54, ZFR, NBR1, GRWD1, KLF16, HNRNPM, STIP1, PRMT1, ATR, U2SURP, TSLIG3B, NAP1L4, RBM17, PSMC3, TOR1AIP2, SPTBN1, KPNB1,
CAVIN1, POLR2D, CTPS1, AP3D1, PRDX1, DDX56, AKAP1, MLH1, POLR3A, DCTN2, RPS25, HSD17B10, RPL26L1, GATAD2B, NUP37, IGF2BP3, ACTN1, KRT77, CSTF1, RPL36AL, MRPS7, TFPI, CLGN, ESYT1, POLR3D,
CANX, RANGAP1, PSPC1, SEC61A1, PDXK, RPL22L1, RPL37, EEF1A1, EXOSC9, MAP4K4, HNRNPA0, CDK3, SNRPA, NONO, CPSF2, CHERP, DDX5, AARD, GTF3C5, NUFIP2, GNB1, CCT4, SNRNP27, TRMT112, MAP2K7,
EXOC4, NFIC, CRCP, KMT2D, ALDH3A2, FTO, PABPC3, NR2F2, KIF4A, KIF21A, NBN, NAA10, CLTA, CALD1, ATP5F1C, PRDX4, SDAD1, ILK, NUCLEOLIN, KHSRP, PLRG1, EIF4G1, FBL, RPL11, ZC3H15,
MAGED2, PAK1, FHOD1, YAE1, ZFP91, HSPA1L, PUM2, RPL23, PPP1R10, MRPS9, HSPA5, NELFE, MCM3, ACIN1, ANXA7, HSP90AB1, YTHDF1, ENO2, NUF2, LARS1, FAM133B, HNRNPU, RACGAP1, MRPL12, TSR2,
GABARAPL2, DHX15, DNM2, NARS2, PNO1, PELP1, TSLIG3C, ATP5PD, NDC80, LIMA1, TMC1, POLR2A, NRF1, KIF27, COBLL1, CGGBP1, TTK, PIN1, MTFMT, RPS7, RPS19BP1, MTDH, DARS2, PNPLA6, TRA2B,
RBM39, TUBGCP2, NCAPH, DHX36, NUP214, DDRGK1, SF3A3, RPP38, PRPF8, HADHB, ATM, PARP1, DNAH1, MICU1, HNRNPUL2, UTP14A, PSMC2, OXSR1, COL17A1, PARP2, ERP44, HNRNPD, NCAPD2, ABCF3, SOX15,
DYNC1LI1, IGF2BP2, CCT5, ATP9A, RPL6, GCN1, DOK1, BUD31, RPS10, ACTC1, MRPL40, TP53, DDX3X, PSMD11, TSG101, FANCI, LSG1, UNC45A, RNH1, SF3B5, CCT7, ZRANB2, EEF1G, THYN1, YARS2,
KCTD12, LDLR, FOXK1, DDX23, AURKB, KRT5, ILF3, NEDD4, EIF5B, YTHDF3, MCM4, H4C6, HSPH1, TUBGCP3, MAGT1, LIMS1, CARM1, NEK9, WAPL, RPS3, RAB11FIP5, AHSA1, DECR2, EEF1A2, INTS12,
INTS3, MTPN, PATZ1, DHX37, NELFB, PLCD3, GPATCH4, SLIRP, MRPS23, XPO6, NIPBL, UBL4A, NCOR2, WDR77, NCOR1, PLOD1, EXOSC7, POLR1G, HSPA7, SMARCA5, SRSF10, DDX39A, ATP5PO, EIF3K, PPP1CA,
POLR3C, AIMP2, SMARCA2, TTN, RPL12, NACC1, PSMC4, COPB2, LAMA5, NSUN2, AZU1, YWHAB, ACTBL2, CFL1, AIFM1, CELF2, PRMT5, RPL21, RPS6KA4, RPS6, ATP6V1G2, BPIFC, SNRPG, COPS3, HIRA,
DIAPH1, SUMO2, RASAL3, GTF2B, WDR5, HSPA6, DUS3L, TRIM25, RBM15, ANK2, DAP3, AGO2, DNAH2, PTEN, ALB, CALM1, SRP14, CPSF6, ATP5PB, GPKOW, PRPH, PUS7, CCNT1, SLC1A3, UBE2N,
RBMX, CDC27, NIPSNAP2, CFAP410, KPNA1, CTNND1, AP1B1, RANBP6, KCNAB1, TARS2, XAB2, COPG2, PRRC2C, EML4, LSM3, EHHADH, TRIM45, BOLA2, CCNB1, DBN1, EIF4B, SRPRB, PUS1, ANAPC1, MRPL41,
HSPB1, FAM120A, H1-0, MOB1A, SND1, NELFA, ATP5F1A, SLC3A2, RPS8, IMPDH2, HYOU1, MSH6, DMAP1, TUBA1A, RPL34, CAPN1, CLNS1A, FTSJ3, SMARCA4, COPG1, MGMT, PDIA5, CAPZA2, TAB2, HKDC1,
GEMIN2, EWSR1, BABAM1, A1CF, PBXIP1, ATIC, CHLSN, VIM, C18orf32, PARP4, MORF4L1, CALU, EIF3A, MRPS16, NOP10, HSP90AA2P, NSUN5, LONP1, DHCR24, LACTB, RARS2, ORC2, MOGS, H1-4, SEH1L,
FUBP1, DHX8, GM2A, KIF2A, RRP12, CDC5L, CSTF2, RBM28, EIF4G3, SF3A2, LYAR, RPS24, BCAS2, TUBB1, TFG, HNRNPUL1, MAP2K2, ENO1, PUF60, POLR1F, RPL10, CAPG, CAMSAP3, GUCY2F, KRT14,
SPIN3, DNAJB11, UFL1, HSDL2, ESR1, SEC23B, POGZ, ZNF638, CAND1, DGKE, CAPZA1, PPP1R12A, PARVA, ASF1A, GTF3C2, GNA14, ABL1, LBR, EIF3G, EIF3H, UBR5, EIF4A3, RPS20, RCOR1, MAP1B,
BCLAF1, CLTCL1, EEF1D, POLR2H, KRT31, HIP1R, BANF1, NUP155, GTPBP1, NIPSNAP1, MRPS18B, TRMT61B, LRRC47, EPB41L1, PYM1, C1QBP, NFKBIA, MYO1B, SNRNP200, KRT75, HTATSF1, CCT8, PCF11, THUMPD1
